Organism: Saccharomyces cerevisiae S288C
Source: Gene Ontology annotations
Aspect: biological process
Evidence codes: IDA direct assay; IGI genetic interaction; IMP mutant phenotype; NAS non-traceable author statement

Genes annotated directly (8):
- PEX2 (ubiquitin-protein ligase peroxin 2): involved in, IDA PMID:35768507
- PEX4 (E2 ubiquitin-protein ligase peroxin 4): involved in, IMP (has input PEX5) PMID:17452527
- PEX12 (ubiquitin-protein ligase peroxin 12): involved in, IDA PMID:35768507
- PEX6 (AAA family ATPase peroxin 6): involved in, IDA PMID:16007078; IGI with PEX1 PMID:16007078; IMP PMID:16007078; NAS PMID:16911527; 3 more
- PEX1 (AAA family ATPase peroxin 1): involved in, IDA PMID:16007078; IGI with PEX6 PMID:16007078; IMP PMID:16007078; NAS PMID:16911527; 3 more
- PEX10 (ubiquitin-protein ligase peroxin 10): involved in, IDA PMID:35768507
- PEX22 (ubiquitin-protein transferase activating protein PEX22): involved in, IMP (has input PEX5) PMID:17452527
- PEX15 (Pex15p): involved in, IMP PMID:16007078; NAS PMID:16911527

Complexes and other annotated entities (1):
- Peroxisomal receptor export module complex: involved in, NAS PMID:16911527

GO term: protein import into peroxisome matrix, receptor recycling
The process in which peroxisome targeting sequence receptors dissociates from cargo proteins and are returned to the cytosol.
Identifier: GO:0016562
Synonyms: peroxisome matrix protein import, receptor recycling; protein transport into peroxisome matrix, receptor recycling; receptor recycling during peroxisome matrix protein import; receptor recycling during protein import into peroxisome matrix; receptor recycling during protein transport into peroxisome matrix
Parent terms: is a receptor recycling; part of protein import into peroxisome matrix
